# Wwtr1 (WW domain containing transcription regulator 1)

Organism: Mus musculus
Source: RegNetwork

Targets (36):
Runx2, Nek1, Tjp1, Nppa, Tbx5, Lats2, Pax3, Ndn, Tead1, Tjp2, Stk3, Cers2, Rxra, Ncoa3, Tead2, Wwtr1, Smarcd3, Cers5, Stk4, Amot, Sav1, Tead3, Amotl1, Ttf1, Ccn2,
Ncoa6, Tle6, Med1, Dvl2, Tbl1xr1, Ercc8, Tead4, Yap1, Tgs1, Ywhae, Smad4
